Organism: Rattus norvegicus
Source: miEAA, miRTarBase mature

microRNAs (2):
- rno-miR-132-3p
- rno-miR-139-5p

microRNA set: Grin2a
